Organism: Homo sapiens
Source: ChEA3 tissue library, osteoblast
Content: genes co-expressed with the factor in samples of this tissue

Co-expressed genes (300):
CACNA1S, LGALS9C, LRRC36, GAGE2E, IGLL1, CNGA2, IGKV4-1, RP11-167P22.5, RP11-234B24.5, RP11-98L5.4, SLC25A1P3, CCDC150, GAGE2A, OTX2, ALDH7A1, RNF157, MPPED1, KCNC1, SCN5A, SEMA6B, PSIP1, ACTN2, GOT1L1, OR10G3, CECR2,
ABCC8, MTCYBP15, RAB3IP, PLEKHS1, DPYSL5, TLX3, CD34, FREM2, RYR1, CCL14, TBC1D3P7, NOP9, FGF22, RP11-296L22.7, USH1C, MUC2, IGLL5, UNC45B, AMBN, TLX1, AC144838.2, OR4K3, OR5D3, RP11-261B23.2, RP11-361M10.4,
TRIM53BP, GGA2, CCDC144NL, FAHD2CP, IGLV11-55, ABCG1, SLC32A1, USP49, CYP2B7P, ERBB3, KCTD19, SCN4A, DMP1, SLC6A16, RUFY4, NASP, MAGEB1, ZNF169, PPP1R16B, SCGB1A1, MSH5, ACTL7B, SEPTIN3, ACTRT2, GUSBP10,
RP11-388M20.7, MRE11, FOXN4, MPIG6B, HMCN2, C2CD3, TRIM43, ESRRB, PELP1, NHLH2, FEV, MYEF2, NAP1L1, PIGL, OTOG, AQP2, CCL24, PNN, SRCIN1, ARHGAP11B, RAB11FIP4, TRIM72, KRTAP12-2, MSRB1P1, OR56A4,
TCP11X2, SMC1A, ACTRT1, AQP6, SPTB, ATCAY, AC007326.1, HAP1, NXF2, CATSPERG, FRMPD1, MYO1A, TENM1, PRODH, KIF5C, MAST1, PADI4, BTNL9, TPH1, LAMC3, MAP4K1, HAPLN2, SFI1, AKAP8P1, TXNRD2,
SPATA46, DNAH3, ANTXRLP1, CRYZL1, SRMP1, ARPIN, POU6F2, CST9L, ADGRG5, NOS2, PGLYRP2, C17orf75, PAK6, RASGRP3, UGT2B4, PPP1R1A, CTB-167G5.6, PSMB11, CAPN11, MAGEC1, TIE1, KSR2, PKP4, RASAL1, DDX39AP1,
CDC42BPG, EFCC1, ARHGAP8, FCGR2B, KRT18P67, MUC4, CUX2, WNK2, CFC1, UGT8, OVOS2P, PRSS33, CH17-248H7.3, AK7, ZNF620, ADD2, ACTN4P2, CTD-3088G3.8, HOXB13, RP4-576H24.2, ONECUT1, RP5-1119A7.11, AOAH, KCNB1, PLA2G4F,
PLAC8, XKR7, CT45A5, SYP, IGHE, PPP1R1B, DDX46, AMHR2, AC079753.4, NPBWR1, COQ10A, PDCD1, DBF4B, RP11-96L14.8, SLC44A4, HTR3E, GNG4, CIB3, ECM1P1, LRTOMT, KCNK5, CLEC4M, SCNN1G, MYH16, ACBD7,
TMC8, DLGAP3, GNL1, GHRH, PCSK5, GSG1, DCAF12L1, INAVA, CYP4F3, IZUMO2, AC090154.1, VSX2, LPA, ZAN, AC004824.1, AC004824.2, TCAM1P, HNRNPA1, TDRD15, APOC2, PCSK6, SBK1, APOC4, MYH3, ATP4A,
TRIM41, USP17L22, TRGC1, CES3, TGM6, SMPD4P1, RPS6KA5, FLT3, TLCD3B, AC079355.1, KRT33A, PPP1CC, ANP32B, GUCY2GP, MGC2752, AIPL1, SCN2B, ROPN1B, GAST, AL691477.1, KLC3, RASSF6, STAP2, MUC17, ADGRV1,
ASGR2, CHRNB4, LYPD5, EPHA10, GAGE12B, GOLGA6L22, AL353898.1, KLF18, PRPSAP1, IRGM, AC008069.2, MUC22, SLC4A5, BP-2168N6.1, REXO1L12P, RP11-69A21.2, LLGL2, GOLGA6L2, FRMD8P1, MTND4P8, TSPO2, GPX5, KIR2DL4, AS3MT, ARL5C,
PM20D2, MC2R, CD3D, OR7E25P, VN2R3P, CH17-53B9.4, OTOP3, CNN2P3, KRTAP12-1, ABC7-481722F1.1, AC004006.2, AC005626.3, AC007568.1, AC011233.2, AC068831.12, AC104843.4, AF003529.2, AL591704.9, AP000350.7, AP000648.6, APOBEC1, BNIP3P31, C1QBPP1, CATSPER4, CEACAM4

Transcription factor: NR6A1 (nuclear receptor subfamily 6 group A member 1)
